# positive regulation of G0 to G1 transition (GO:0070318)

Organism: Homo sapiens
Source: miEAA, GO Annotations indirect mature

microRNAs (47):
hsa-let-7a-5p, hsa-let-7b-5p, hsa-let-7c-5p, hsa-let-7d-5p, hsa-let-7e-5p, hsa-let-7f-5p, hsa-let-7g-5p, hsa-let-7i-5p, hsa-miR-1-3p, hsa-miR-1255b-2-3p, hsa-miR-1285-3p, hsa-miR-142-3p, hsa-miR-16-2-3p, hsa-miR-192-5p, hsa-miR-195-3p, hsa-miR-196a-3p, hsa-miR-3187-5p, hsa-miR-3529-5p, hsa-miR-379-5p, hsa-miR-3927-3p, hsa-miR-3942-5p, hsa-miR-4458, hsa-miR-4500, hsa-miR-4703-5p, hsa-miR-4710,
hsa-miR-4793-3p, hsa-miR-508-5p, hsa-miR-5189-5p, hsa-miR-612, hsa-miR-6501-3p, hsa-miR-6504-3p, hsa-miR-6512-3p, hsa-miR-661, hsa-miR-665, hsa-miR-6720-5p, hsa-miR-6807-5p, hsa-miR-6831-5p, hsa-miR-6840-3p, hsa-miR-6860, hsa-miR-6863, hsa-miR-766-3p, hsa-miR-7703, hsa-miR-7855-5p, hsa-miR-877-3p, hsa-miR-92a-3p, hsa-miR-939-3p, hsa-miR-98-5p
